Organism: Homo sapiens
Source: miEAA, GO Annotations indirect mature

microRNAs (99):
- hsa-miR-3612
- hsa-miR-4287
- hsa-miR-2355-3p
- hsa-miR-1247-3p
- hsa-miR-6893-5p
- hsa-miR-1248
- hsa-miR-767-5p
- hsa-miR-6862-3p
- hsa-miR-512-5p
- hsa-miR-199a-5p
- hsa-miR-219a-5p
- hsa-miR-3620-3p
- hsa-miR-1827
- hsa-miR-4478
- hsa-miR-3176
- hsa-miR-4455
- hsa-miR-219b-3p
- hsa-miR-5571-5p
- hsa-miR-3123
- hsa-miR-4649-3p
- hsa-miR-4433a-3p
- hsa-miR-6734-3p
- hsa-miR-3664-3p
- hsa-miR-5589-3p
- hsa-miR-6836-3p
- hsa-miR-211-5p
- hsa-miR-5006-3p
- hsa-miR-4709-3p
- hsa-miR-4782-3p
- hsa-miR-4722-5p
- hsa-miR-3922-3p
- hsa-miR-3919
- hsa-miR-4793-3p
- hsa-miR-623
- hsa-miR-138-5p
- hsa-miR-7113-5p
- hsa-miR-4790-3p
- hsa-miR-1910-3p
- hsa-miR-4469
- hsa-miR-3152-5p
- hsa-miR-4635
- hsa-miR-148b-3p
- hsa-miR-6884-5p
- hsa-miR-4780
- hsa-miR-6766-3p
- hsa-miR-6749-3p
- hsa-miR-3130-3p
- hsa-miR-7160-5p
- hsa-miR-6808-5p
- hsa-miR-874-5p
- hsa-miR-1470
- hsa-miR-4704-3p
- hsa-miR-4685-3p
- hsa-miR-1304-3p
- hsa-miR-3909
- hsa-miR-1-3p
- hsa-miR-6729-3p
- hsa-miR-29a-3p
- hsa-miR-199a-3p
- hsa-miR-6780b-3p
- hsa-miR-6784-3p
- hsa-miR-665
- hsa-miR-4755-5p
- hsa-miR-204-5p
- hsa-miR-6511a-5p
- hsa-let-7b-5p
- hsa-miR-5690
- hsa-miR-4695-5p
- hsa-miR-650
- hsa-miR-6890-3p
- hsa-miR-1908-5p
- hsa-miR-891a-3p
- hsa-miR-6852-3p
- hsa-miR-485-5p
- hsa-miR-155-5p
- hsa-miR-544a
- hsa-miR-3929
- hsa-miR-8064
- hsa-miR-510-5p
- hsa-miR-4699-5p
- hsa-miR-302f
- hsa-miR-214-5p
- hsa-miR-7977
- hsa-miR-4667-3p
- hsa-miR-3162-3p
- hsa-miR-6764-5p
- hsa-miR-5000-5p
- hsa-miR-3190-5p
- hsa-miR-6738-3p
- hsa-miR-1915-3p
- hsa-miR-6811-3p
- hsa-miR-6514-3p
- hsa-miR-5088-3p
- hsa-miR-6865-3p
- hsa-miR-4768-3p
- hsa-miR-26b-5p
- hsa-miR-940
- hsa-miR-676-3p
- hsa-miR-5692a

microRNA set: very-low-density lipoprotein particle remodeling (GO:0034372)
